Phenotype: fertility phenotype
Species: Caenorhabditis elegans
Database: WormBase phenotype annotations
Description: Animals exhibit variations in the time of onset or duration of the fertile period, or production of new individuals that contain some portion of their genetic material inherited from that organism compared to control.
Identifier: WBPhenotype:0000145
Synonyms: fertility variant
Parent terms: is a reproductive system physiology variant; is a organismal phenotype
Child terms with annotated genes: male fertility variant (59); hermaphrodite fertility variant (2180); fertility reduced (3620); transgenerational loss of fertility (7)
Further genes annotated only to more specific terms: 4114

Genes whose perturbation gives this phenotype (14):
- bec-1 (Beclin homolog): (RNAi) WBPaper00026705
- C30H6.9 (Altered inheritance of mitochondria protein 36, mitochondrial): (allele) WBPaper00049307
- car-1 (Protein LSM14 homolog car-1): (allele) WBPaper00026922
- egl-8 (1-phosphatidylinositol 4,5-bisphosphate phosphodiesterase;1-phosphatidylinositol 4,5-bisphosphate phosphodiesterase beta egl-8;Phosphoinositide phospholipase C): (RNAi) WBPaper00026608
- fzr-1 (Fizzy-related protein homolog): (allele) WBPaper00037616
- haf-1 (HAlF transporter (PGP related)): (allele) WBPaper00049307
- itr-1 (Inositol 1,4,5-trisphosphate receptor itr-1): (allele) WBPaper00003017; (RNAi) WBPaper00026608
- lfe-2 (Inositol-trisphosphate 3-kinase homolog): (allele) WBPaper00003017
- lin-35 (Retinoblastoma-like protein homolog lin-35): (allele) WBPaper00037616
- nhr-25 (Nuclear hormone receptor family member nhr-25): (RNAi) WBPaper00028371
- pept-1 (Peptide transporter family 1): (allele) WBPaper00067267
- rfs-1 (RAD51-like protein 1): (allele) WBPaper00031859
- sel-8 (Protein lag-3): (RNAi) WBPaper00004120
- wrm-1 (Armadillo repeat-containing protein wrm-1): (allele) WBPaper00026736
